# resveratrol

Organism: Homo sapiens
Source: DSigDB
Evidence: text mining of abstracts

Genes named with it (192):
- ABCA1: PMID 22792328, 20402598, 23137540, 20572158, 20952447, 19815564
- ABCC10: PMID 24147347, 24282612, 21480283, 21366549, 21366549, 24380236
- ABCC2: PMID 20089784, 20089784, 21689630, 22253753, 23855471, 22750234
- ABCG2: PMID 20232796, 20089784, 20089784, 22767648, 23855471, 22750234
- ACE: PMID 22738966, 21952604, 20056361, 22544663, 22981595, 24219111
- ACKR5: PMID 22507635, 22507635, 23536571, 22231915, 21419119, 22219513
- AGT: PMID 22465803, 23546938, 23554738, 20089851, 20429690, 20429690
- AHR: PMID 20466593, 24176237, 22197899, 22762504, 20715097, 24231106
- AKR1B1: PMID 21073951, 24579014, 24887556, 21965742, 20410296, 20410296
- ALB: PMID 24399875, 23244325, 21648069, 23936610, 23023872, 24517069
- APEX1 (apurinic/apyrimidinic endodeoxyribonuclease 1): PMID 22579575, 22997517, 19934257, 19934257, 20498636, 23497276
- APP: PMID 20890809, 20168091, 24254769, 24020380, 22211686, 23386614
- APRT: PMID 20823772, 20100539, 23358928, 20673376, 23061908, 23104101
- ASPA (aspartoacylase): PMID 24499351, 23680031, 22082875, 23424212, 24296261, 23088850
- ATF3: PMID 21205742, 21205742, 24911970, 24911970, 21554132, 21554132
- ATIC: PMID 21918180, 24102298, 24675227, 22058332, 22514710, 22249159
- ATM: PMID 23897750, 21945951, 22029423, 22095529, 20714724, 23943154
- ATP1B1: PMID 23770099, 20100539, 20663516, 22285988, 23088850, 21936484
- ATP8A2: PMID 24150206, 22789175, 21082238, 22800808, 24747689, 23914782
- AURKB: PMID 24933654, 24568477, 23902767, 22311412, 21543206, 21710562
- BBS9: PMID 22689901, 22837962, 24381018, 22079044, 24894567, 20509689
- BCL2: PMID 20717957, 22386766, 20168050, 22531968, 20861279, 20441222
- BCL2L1 (BCL2 like 1): PMID 22971900, 21187340, 21424121, 21593185, 21130087, 21712378
- BDNF-AS: PMID 21221775, 23850968, 24125781, 23685142, 23105098, 22875340
- BECN1: PMID 21364612, 23273518, 25068516, 23680031, 22765290, 23088850
- CASP3: PMID 20031166, 23065251, 21680702, 20168050, 23679260, 24307953
- CASP8: PMID 22644961, 21505894, 22143933, 21712378, 24260465, 22218562
- CASP9: PMID 20861279, 22644961, 22882564, 23337253, 23356442, 24349525
- CBL: PMID 24454499, 23770099, 21113404, 21791144, 22085137, 23790948
- CBX8: PMID 22096086, 23968375, 22185600, 22417066, 21308719, 22788991
- CCL4L2: PMID 21419119, 25025298, 22917537, 23514766, 20050970, 22857612
- CD40LG: PMID 22391746, 24035785, 21958130, 21029458, 21962734, 21574786
- CDH2: PMID 24517069, 24517069, 22692956, 22692956, 22828135, 21794976
- CDK2: PMID 22935344, 22417066, 23522452, 22415970, 22415970, 22552626
- CDKN2A: PMID 22038097, 22933405, 24518759, 20644332, 24278101, 22818625
- CDT1 (chromatin licensing and DNA replication factor 1): PMID 23971701, 24161697, 22767648, 21689630, 22785207, 22253753
- CEACAM1: PMID 23050779, 22467433, 23686002, 22447223, 22703651, 21713995
- CEBPZ: PMID 19944671, 22491413, 24464048, 20723265, 20723265, 24264887
- CHUK: PMID 24020126, 22771391, 24289642, 22118570, 22715031, 22571807
- COX8C: PMID 23346299, 23856934, 22017765, 21647536, 20450491, 24036142
- CSPG4: PMID 23127402, 23772162, 24615710, 23879090, 20825639, 23595953
- CXXC1: PMID 20849988, 19656070, 24530035, 24530035, 21745208, 24145091
- CYCS: PMID 20717957, 21454355, 20940732, 21082238, 23833438, 22465415
- CYGB: PMID 23724668, 22788578, 24752627, 24769006, 22334051, 23041272
- CYP2B6: PMID 22769580, 22585829, 23833193, 20816008, 23873331, 22357324
- CYP2C8: PMID 22197899, 24526811, 22762504, 20715097, 24769006, 24769006
- DAND5: PMID 23704280, 21737614, 23146690, 20160399, 22552784, 22552784
- DDR2: PMID 23465317, 23790948, 23790948, 20504373, 21269399, 22936809
- DECR1: PMID 21591687, 24322615, 23124026, 22748601, 22245600, 24060679
- DHDDS: PMID 23620374, 24627242, 22209670, 21632075, 23994519, 24514907
- DHFR: PMID 22560220, 24060150, 22304906, 23541682, 22581673, 22706671
- DIANPH: PMID 23891678, 22015446, 22245600, 22561310, 24312656, 23090186
- EDN1: PMID 20730905, 21554123, 24158651, 24158651, 20960276, 22953822
- EGF: PMID 24514079, 20677551, 21794976, 22213337, 21071431, 21071431
- EGFR: PMID 24514079, 23113763, 23127547, 22762504, 20172542, 24318305
- EIF4EBP1 (eukaryotic translation initiation factor 4E binding protein 1): PMID 24331535, 19928762, 23248098, 20332614, 20332614, 20851890
- ELF3: PMID 23428654, 24946930, 23251493, 24092990, 22201883, 23975167
- EPHB2: PMID 20696143, 22706671, 23276654, 20677551, 23428654, 20671721
- ERBB2 (erb-b2 receptor tyrosine kinase 2): PMID 23313796, 23959397, 23311155, 20826184, 19617202, 20058253
- EREG (epiregulin): PMID 23465317, 22936976, 21791144, 24160181, 21913999, 23804203
- ESR1: PMID 24365713, 21129978, 23298290, 24160181, 20877819, 21871475
- ESR2: PMID 23748073, 24361291, 24361291, 22580036, 21167702, 21088384
- F9: PMID 21970497, 20110890, 22538435, 21958130, 24464877, 22646735
- FN1: PMID 23891678, 22245600, 20651248, 19765649, 23146760, 24976155
- FOXO1 (forkhead box O1): PMID 20519497, 21418583, 20980258, 21345980, 22532866, 21080037
- FOXO3 (forkhead box O3): PMID 24095927, 21738004, 21345980, 24376725, 23975182, 21400036
- GCG: PMID 21673955, 23663119, 23663119, 20160399, 24534456, 23884882
- GCK: PMID 21073951, 23746933, 21965742, 21163946, 21045015, 21629831
- GINS1: PMID 23537522, 21162006, 23321013, 21188630, 23035943, 24779192
- GLI2 (GLI family zinc finger 2): PMID 20622002, 23139127, 23041272, 21878744, 21752377, 20068143
- GPX1: PMID 25050334, 22840937, 22633977, 21062970, 21426263, 23391542
- GYPE: PMID 21512262, 20017604, 20017604, 20017604, 22774205, 22774205
- H2AX (H2A.X variant histone): PMID 22981429, 23462849, 24403520, 23672687, 20304553, 23681230
- HBB: PMID 20357044, 24150206, 21718067, 22378234, 20850780, 20536388
- HEBP1: PMID 20716127, 25028928, 22998623, 20486211, 20060927, 21999148
- HLP: PMID 24661109, 19883238, 21524698, 21524698, 20716633, 24527031
- HMOX1: PMID 20381489, 20603117, 22998623, 20486211, 20486211, 22339484
- HPD: PMID 22100267, 22129213, 22423322, 22423322, 22944366, 24659933
- HSD11B1: PMID 24454499, 22465220, 23146569, 24073011, 21455758, 24442048
- HSD17B6: PMID 23953689, 23861386, 24631540, 21281738, 22056336, 21697273
- HSPA4: PMID 23000195, 20405173, 24824550, 21244525, 21232033, 20090934
- HSPA5: PMID 19944671, 24464048, 20723265, 24413982, 21321189, 24224909
- HSPB2: PMID 23000195, 22349766, 23421680, 24813642, 23724044, 23724044
- ICAM1: PMID 22042732, 20740479, 23671856, 21764074, 22520621, 21192278
- IDE: PMID 20402598, 23292070, 24675832, 22640743, 22562294, 23302675
- IGFBP1: PMID 21295960, 24394911, 24394911, 24305800, 20811357, 20935227
- IL10 (interleukin 10): PMID 23566059, 23566059, 23218986, 20002210, 22520621, 23661232
- IL1B: PMID 22860460, 19945165, 23137833, 20844277, 22138609, 24266263
- IL2: PMID 22673012, 22532866, 20082299, 21267811, 21267811, 22406996
- IL27: PMID 20708723, 21369944, 21369944, 22331300, 21953348, 23489233
- IL4: PMID 23489233, 22836623, 21267811, 23751068, 22962611, 23840142
- IL6: PMID 23717757, 23717757, 24476464, 22860460, 23916840, 24257684
- INS: PMID 21732533, 22442358, 24305800, 24400080, 23509272, 21884931
- INSR: PMID 22935344, 20028942, 22298784, 20851890, 20480025, 23872130
- IRF6: PMID 21373948, 23566059, 22957757, 21391605, 21371465, 20304025
- IRS4: PMID 24675832, 21467634, 21149440, 21575630, 20028942, 21945106
- ISYNA1: PMID 21914476, 22480310, 23731018, 22552115, 23625030, 22220203
- JAK2: PMID 24587049, 23313376, 23313376, 22296367, 24144632, 21189227
- JUP: PMID 21261643, 22893204, 23555943, 22562294, 21291235, 23284918
- LDHA: PMID 22537597, 20349725, 24084019, 21914476, 23518773, 25059399
- LEP: PMID 20233909, 24899709, 21467634, 21857156, 21713995, 21949907
- LIPE: PMID 21543206, 22493722, 21569266, 22072344, 23896999, 24012391
- LPL: PMID 21852083, 21569266, 23896999, 24488488, 24012391, 22945685
- MAOB: PMID 24459917, 23410161, 23410161, 23499958, 23499958, 23174668
- MAP1LC3A: PMID 23505001, 22272775, 24690313, 23680031, 22082875, 22705731
- MAPK3: PMID 22428032, 21936049, 23464396, 20626463, 24314921, 23791078
- MAPK8: PMID 23791078, 21887248, 23437203, 22491413, 22221545, 24617573
- MCL1: PMID 23251493, 22245142, 24090995, 23631255, 23118555, 22552784
- MIR21: PMID 21845215, 23793554, 21203465, 22050707, 23557933, 23359184
- MMP1: PMID 20735051, 20735051, 20426787, 24066520, 23257246, 23595953
- MMP13: PMID 23772162, 20825639, 20825639, 23257246, 23595953, 21587103
- MMP2: PMID 20677551, 23766875, 23890407, 23346299, 22828135, 24001813
- MMP3: PMID 21391605, 20426787, 23328930, 23328930, 24066520, 24840287
- MMP9: PMID 22977682, 23766875, 23346299, 20812964, 23229870, 22552115
- MPO: PMID 20406811, 23593274, 20349725, 21299394, 23118590, 24523766
- MTOR: PMID 23692745, 23208468, 20331443, 21819404, 20974732, 21373948
- MTR: PMID 20708723, 22975474, 24091251, 22654783, 21107122, 22917537
- MYC: PMID 22197555, 24244343, 22113495, 22495929, 23681230, 24587049
- MYD88: PMID 24818579, 24758933, 24678770, 19733855, 24617573, 21439945
- NAMPT: PMID 20506278, 23102619, 24667915, 20085812, 21400036, 20238161
- NDUFA5 (NADH:ubiquinone oxidoreductase subunit A5): PMID 22769580, 21318009, 23461657, 22227530, 24178296, 23891692
- NFE2L1: PMID 22253880, 23842073, 20438809, 20438809, 20561979, 22105178
- NFKB1: PMID 24020126, 20572158, 21090107, 20405173, 20474069, 20498636
- NFKB2: PMID 22199285, 23500626, 22985630, 24740756, 20534755, 21410066
- NOX4: PMID 20507922, 23124026, 21071431, 20081535, 24492474, 23731528
- NQO2: PMID 20558073, 20623546, 20623546, 23953689, 23953689, 21261637
- NSG1: PMID 21740780, 19810103, 23029150, 22561451, 24278101, 22417066
- OCLN: PMID 23738887, 24694235, 24953372, 23023872, 23023872, 23668856
- OPTN: PMID 23661603, 24972711, 21743956, 22956122, 22762504, 23500626
- PAPSS1: PMID 22335554, 22335554, 22251058, 24055189, 24055189, 20522783
- PARP2: PMID 23337253, 21850372, 22940714, 22251058, 23152798, 24260465
- PAX3: PMID 21418583, 24331535, 20504360, 22552784, 23881456, 21179458
- PCNA: PMID 22579575, 22445189, 23314035, 25022386, 24603118, 20671721
- PDE4A: PMID 22581673, 22885100, 25075098, 25075098, 23592202, 23871879
- PDX1: PMID 24330680, 20939290, 21163946, 21304935, 22968147, 23884882
- PGP: PMID 23708817, 24466305, 21936500, 20701459, 22218562, 25001340
- PHETA1: PMID 22698950, 20017485, 23814050, 24081154, 22118570, 23824959
- PLAT: PMID 22546170, 21887248, 23600725, 20832999, 24599349, 21880495
- PNPLA2: PMID 24817795, 21543206, 23296834, 21569266, 22072344, 22945685
- PNPLA3: PMID 23224687, 20980258, 20233909, 20872255, 21958119, 20623590
- POLD4: PMID 23925653, 22644961, 22253880, 22260024, 20572158, 22311064
- PPARG: PMID 24901151, 23623255, 23840780, 24779192, 22451299, 20561979
- PRDX2: PMID 22465415, 20392961, 23975182, 22750234, 23514766, 23514766
- PRRT2: PMID 23291179, 23902767, 24667915, 23804203, 21880495, 23284668
- PTEN: PMID 21714127, 23272906, 24812624, 20637737, 21269063, 21168265
- PTGS1 (prostaglandin-endoperoxide synthase 1): PMID 21361135, 23790948, 20844277, 20564508, 20817448, 21714126
- PTK2B: PMID 21407133, 21385509, 23314035, 24756222, 20720562, 22234583
- RETN: PMID 23793060, 21467634, 22493735, 23827175, 21647536, 21109418
- REXO1L1P: PMID 23115947, 19716623, 24602773, 25050809, 24163719, 21355597
- RHO: PMID 23354354, 24905603, 22219708, 23287437, 22486439, 23626481
- RNASEH2A: PMID 20622002, 20622002, 24073240, 22985630, 24549589, 24911970
- ROS1: PMID 23912472, 22951214, 23701548, 20655115, 21809586, 21954340
- RPS6KB1: PMID 21544240, 22209892, 22242130, 23248098, 22455872, 24677687
- RUNX2: PMID 22539994, 22447223, 24615710, 24615710, 21713995, 21345249
- SCARNA5 (small Cajal body-specific RNA 5): PMID 21395220, 24070814, 21029458, 22095529, 21965731, 22760199
- SELE: PMID 21810449, 21577194, 20960276, 22074828, 21411607, 20878097
- SERPINB2: PMID 23224687, 22520621, 24672545, 22414048, 23819014, 23819014
- SETD2: PMID 21914476, 22997517, 20966076, 21620820, 24975222, 21503875
- SIRT1: PMID 22560207, 19730919, 23663735, 21732533, 22560220, 22219708
- SIRT2: PMID 24939540, 24939540, 21243715, 19944070, 21932511, 21224864
- SIRT3: PMID 24211137, 21413868, 21977315, 23201401, 23141968, 23185430
- SIRT4: PMID 21977315, 21400036, 20238161, 24659933, 21706162, 23422033
- SLC25A20: PMID 22146698, 24620966, 21113404, 21689630, 23685142, 24843185
- SLC26A1: PMID 22115839, 23855462, 20558073, 23142320, 21215623, 24231106
- SLC2A4: PMID 20558145, 24762420, 20828608, 23918588, 24642355, 22579688
- SLC7A1: PMID 20189559, 21307644, 22840937, 21208523, 25054444, 20861279
- SOD1: PMID 23793960, 22083438, 23054073, 24459917, 23451185, 20626250
- SOD2: PMID 25050334, 23201401, 23042952, 21984601, 21094207, 21818579
- SPARC: PMID 20040366, 23435869, 22986054, 20484155, 24040416, 19959636
- SREBF1: PMID 23208501, 21569266, 20817729, 22017765, 23651738, 23591747
- STAT3: PMID 24043896, 21503893, 24946930, 22547799, 22547799, 19796711
- STS: PMID 20060310, 22654481, 24246671, 24151295, 22129213, 22961129
- TAOK1: PMID 22330808, 24020126, 22771391, 20405173, 22426504, 21161674
- TAS2R62P (taste 2 receptor member 62, pseudogene): PMID 20826722, 21277951, 20168091, 20168091, 24413613, 24020380
- TCOF1: PMID 23242337, 24305383, 22340406, 22340406, 20331443, 22197555
- TFAM: PMID 23842073, 20438809, 22105178, 24659933, 23525928, 23422033
- TICAM1: PMID 21937650, 24478430, 24678770, 20035708, 19733855, 22925919
- TLR4: PMID 23791503, 22957757, 24802390, 24571360, 24818579, 24758933
- TNF: PMID 23717757, 22442358, 22860460, 19945165, 23916840, 21904116
- TNFRSF10B: PMID 21308719, 20103630, 21931821, 22406996, 22923501, 22923501
- TNFSF10 (TNF superfamily member 10): PMID 20097879, 20097879, 20103630, 21931821, 24289642, 22406996
- TP53: PMID 20023410, 21291372, 23065251, 20884849, 21364612, 23925653
- TSC1: PMID 22332908, 20169165, 20169165, 22016468, 21714127, 22532866
- TUBE1: PMID 20675535, 23103597, 21851083, 21440448, 22292766, 22189271
- TXN: PMID 22674736, 21984601, 21094207, 20709139, 21127073, 20491649
- TYR: PMID 22300300, 22687546, 23476126, 24414332, 23142612, 22822544
- VCAM1 (vascular cell adhesion molecule 1): PMID 23878368, 22042732, 22231915, 20740479, 23671856, 21569399
- VEGFA: PMID 20507262, 21687947, 20140899, 20014068, 23536571, 21114990
- VIM: PMID 24782910, 22692956, 21794976, 23992306, 23146760, 23921149
- WDTC1 (WD and tetratricopeptide repeats 1): PMID 23200887, 20100539, 23454376, 23274738, 24081154, 20868700
- XDH: PMID 24454499, 21128613, 20507922, 22266962, 24140588, 24059224
- XIAP: PMID 21712378, 21304978, 23833193, 21031621, 21248286, 23446753
